Therapeutic Target Database, literature-reported target

Drugs by highest clinical status
Investigative: 2-(N-Morpholino)-Ethanesulfonic Acid (inhibitor); Heme (inhibitor); Flavin-Adenine Dinucleotide (inhibitor); Nicotinamide-Adenine-Dinucleotide (inhibitor)

Function: Various electron acceptors arealso reduced by HMP in vitro, including dihydropterine, ferrisiderophores, ferric citrate, cytochrome c, nitrite, S-nitrosoglutathione, and alkylhydroperoxides. However, it is unknown if these reactions are of any biological significance in vivo.
EC number: EC 1.14.12.17
Class: Paired donor oxygen oxidoreductase
Synonyms: Nitric oxide dioxygenase; NOD; NO oxygenase; Hemoglobin-like protein; HMP; Ferrisiderophore reductase B; Dihydropteridine reductase
Gene: Bact hmp
Target: Bacterial Flavohemoglobin (Bact hmp)
